# Basilicata-Akhtar syndrome

Organism: Rattus norvegicus
Source: Rat Genome Database disease ontology annotations
Evidence codes: ISO sequence orthology

A syndromic X-linked intellectual disability characterized by global developmental delay apparent from infancy, feeding difficulties, hypotonia, and poor or absent speech that has material basis in hemizygous or heterozygous mutation in the MSL3 gene on chromosome Xp22.2.

Genes annotated directly (1):
- Msl3 (MSL complex subunit 3): ISO from OMIM; ISO from ClinVar PMID:25741868

Identifier: DOID:0111838
Synonyms: INTELLECTUAL DEVELOPMENTAL DISORDER, X-LINKED, SYNDROMIC, 36; MRXS36; MRXSBA; MSL3-RELATED CONDITION; syndromic X-linked mental retardation 36; syndromic X-linked mental retardation, Basilicata-Akhtar type
Parent terms: is a syndromic X-linked intellectual disability
